Phenotype: Antiparietal cell antibody positivity
Species: Homo sapiens
Database: Human Phenotype Ontology gene annotations
Description: The presence of autoantibodies (immunoglobulins) in the serum that react against parietal cell antigens.
Identifier: HP:6000343
Parent terms: is a Autoimmune antibody positivity

Genes with this phenotype in their diseases (1):
- AIRE (autoimmune regulator): autoimmune polyendocrine syndrome type 1 (OMIM:240300, 8/29)
